larval VO2 motor neuron
Drosophila melanogaster, Alliance of Genome Resources curated wild-type expression

A motor neuron that develops from neuroblast NB3-1 and whose large cell body is located between the anterior and posterior commissures at the dorsal surface of the CNS (Schmid et al., 1999). It innervates the ventral oblique muscle 2 (muscle 14) in abdominal segments (Zarin et al., 2019).

Identifier: FBbt:00001452
Synonyms: MN-VO2; MN14-Ib; RP1 motor neuron; RP1 neuron
Parent terms: is a RP neuron; is a lineage NB3-1 primary motor neuron; is a type Ib motor neuron; is a larval internal muscle motor neuron
Child terms with annotated genes: larval A1-7-innervating VO2 motor neuron (3)

Genes expressed here (11):
- acj6 (abnormal chemosensory jump 6): (embryonic stage, RNA in situ) PMID:1673230
- beat-Ia (beaten path Ia): (embryonic stage, RNA in situ) PMID:8978609
- Con (Connectin): (embryonic stage, immunohistochemistry) PMID:1505024
- exex (extra-extra): (embryonic stage 16, immunohistochemistry) PMID:22219354
- Fas1 (Fasciclin 1): (embryonic stage 12, immunohistochemistry) PMID:1638985; (embryonic stage 14, immunohistochemistry) PMID:3370670; 7 more
- Fas3 (Fasciclin 3): (embryonic stage, protein expression) PMID:11793359
- ftz (fushi tarazu): (embryonic stage 12, immunohistochemistry) PMID:2892267; (embryonic stage 11, immunohistochemistry) PMID:2892267; 1 more
- Lim3 (Lim3): (embryonic stage 16, in situ reporter) PMID:9892357
- Ptp99A (Protein tyrosine phosphatase 99A): (embryonic stage 14, RNA in situ) PMID:1657401; (embryonic stage 12, RNA in situ) PMID:1657401; 2 more
- side-VIII (sidestep VIII): (embryonic stage 16, RNA in situ) PMID:28829740
- tup (tailup): (embryonic stage, in situ reporter) PMID:9115734; (embryonic stage 16, in situ reporter) PMID:9892357; 1 more

Further genes annotated to more specific terms (1):
trol
